# ZNF716 (zinc finger protein 716)

Organism: Homo sapiens
Source: ChEA3, GTEx co-expression library
Content: the 300 genes whose expression follows the factor's most closely across GTEx samples

Co-expressed genes (300):
DAZL RNF17 DDX4 ASZ1 TERB1 SYCP3 DCAF4L2 RBM46 C5orf47 ZNF541 CCDC172 SMC1B MEIOB HORMAD2 TOPAZ1 HORMAD1 SYCP1 TSPYL6 LINC01206 TDRD1 C18orf63 DMRTC2 MAJIN ZPBP2 TEX14
STK31 HSF5 SPDYA NUP210L MAEL CCDC158 MORC1 RBMXL2 PRR23A DCAF4L1 IHO1 DMRT1 SPATA22 FKBP6 KDM4D SLC25A31 EID3 TRIM60 MOV10L1 CTCFL DMRTB1 HSF2BP SSX3 MEIOC ZPBP
CCDC87 DNAJC5G LINC00837 ZCWPW1 TKTL2 EXD1 SHCBP1L SPESP1 NAA11 KRABD1 PSMA8 TESMIN TEX30 FMR1NB PHF7 C9orf43 BOLL DNAH8 TDRD5 DPEP3 TBL2 IQUB AGBL5 TCAM1P DEUP1
HDGFL1 DNAAF8 LCA5L LINC01019 PPM1G BRDT KRT18P55 WDR87 REDIC1 STAG3 SAYSD1 PRDM9 PABPC3 WDR62 PAPOLB SLCO6A1 LINC02901 ADAM2 GLB1L SLC9B1 ZFAND4 EFCAB6 ZNF729 TTC21A LINC01815
TERB2 GTSF1 PASD1 AURKC LINC01606 CATSPERE LINC00879 SOX30 REXO5 CCER1 CATSPERT POM121L2 MAGEC2 SHOC1 RNF32 ADAM30 IFT122 MEIOSIN MARCHF11 MRGBP KCTD19 ADAD1 PFN4 SPACA1 RBM44
SLC25A3P1 MROH2B LDHC ACR ACRBP DSCR8 TSGA10 COX8C FAM186B ADAM32 TEX101 MAGEA4 SYCP2 PRAME TUBB4B ZNF560 PIH1D2 CFAP206 INCA1 ACRV1 USP29 SAMD15 YBX2 ACTL8 C1orf94
SRRM2-AS1 TMEM225B CCT6B AXDND1 LRRIQ3 GK2 GSTM3 CCDC42 PRPS1L1 C1orf56 TTC29 TPD52L3 LDHAL6B KIF24 ADAM29 CHCT1 DRC10 FAM228A CCDC62 SPO11 RAD51AP2 LEF1-AS1 TDRD12 ZNF473 LIN28B
LINC00905 ADAD2 KIF4B ZNF723 ADAM18 BOD1L2 PRRC2A CCDC157 PIWIL1 TDRG1 SYCE3 RAD21L1 RGS22 DDX20 DDX53 KDM5B SPATA33 LRRC36 NUTM1 TUBA3C SPINK2 RPL10L C2orf42 CALR3 FAM217A
C11orf65 GGA1 BTG4 ZC2HC1C LINC00654 SLC6A16 SPATA31F1 REC114 ANKRD7 PIWIL2 GKAP1 CCDC110 LINC00564 KLHL10 SYNGR4 DRC7 SENP1 ATP8B5P LINC00567 SPATA16 SPATA4 ROPN1 POTEC CCDC136 C16orf95
C16orf96 PPP4R3C CUL3 DDI1 SPA17 FBXO24 LRWD1 RSPH6A SPATA31G1 CABYR C1orf167 NT5C1B CT62 SPATA17 SCAND3 MAGEB6 FNDC11 ODF2 FAM225A TAF7L TCP10L RPL39L MARCHF10 PPP1R2B CFAP184
LINC01838 TFDP3 AKAP3 VRK3 CCDC83 PPP3R2 LRRC27 RPGRIP1 PRKACG PDHA2 ERICH6 MIR663AHG HENMT1 GPR137 PRSS54 DDX43 MAGEC1 TMPRSS12 ROPN1L KASH5 PRR19 RBMXL3 LINC00658 ROPN1B DRC5
BAG6 LINC01609 ANHX DYNLRB2 CCDC116 CATSPERG ODAD4 RNF113B ZC3H11D PGK2 TCP11 SYCE1 FAR2P1 TULP2 RAB11FIP5 TGIF2LY C2orf78 SUN3 TTLL5 MYADML C5orf58 COX7B2 TDRD10 TUBA3D MYCBPAP
